GO term: RS domain binding
Species: Bos taurus
Database: Gene Ontology annotations
Description: Binding to an RS domain of a protein; RS domains are usually highly phosphorylated and characterized by the presence of arginine (R)/serine (S) dipeptides. The RS domain promotes protein-protein interactions and directs subcellular localization and, in certain situations, nucleocytoplasmic shuttling of individual SR proteins. They also play a role in splicing.
Identifier: GO:0050733
Parent terms: is a protein domain specific binding
Aspect: molecular function
Evidence codes: IEA electronic annotation

Genes annotated directly (2):
- SON (SON DNA and RNA binding protein): enables, IEA
- SRSF5 (serine and arginine rich splicing factor 5): enables, IEA
